Organism: Homo sapiens
Source: Harmonizome dataset GO Biological Process Annotations 2025
Set type: biological process
Association: gene-biological process associations from curated gene annotations
Measurement: association by literature curation

Genes (51):
- ALKBH8 (alkB homolog 8, tRNA methyltransferase)
- BCDIN3D (BCDIN3 domain containing RNA methyltransferase)
- DIMT1 (DIM1 rRNA methyltransferase and ribosome maturation factor)
- FBL (fibrillarin rRNA 2'-O-methyltransferase)
- FBLL1 (fibrillarin like rRNA 2'-O-methyltransferase 1)
- FTSJ1 (FtsJ RNA 2'-O-methyltransferase 1)
- FTSJ3 (FtsJ RNA 2'-O-methyltransferase 3)
- GTPBP3 (GTP binding protein 3, mitochondrial)
- HENMT1 (HEN methyltransferase 1)
- LCMT2 (leucine carboxyl methyltransferase 2)
- LIN9 (lin-9 DREAM MuvB core complex component)
- MEPCE (methylphosphate capping enzyme)
- METTL1 (methyltransferase 1, tRNA methylguanosine)
- METTL2A (methyltransferase 2A, tRNA N3-cytidine)
- METTL2B (methyltransferase 2B, tRNA N3-cytidine)
- METTL3 (methyltransferase 3, N6-adenosine-methyltransferase complex catalytic subunit)
- METTL5 (methyltransferase 5, N6-adenosine)
- METTL6 (methyltransferase 6, tRNA N3-cytidine)
- MRM2 (mitochondrial rRNA methyltransferase 2)
- MTO1 (mitochondrial tRNA translation optimization 1)
- NSUN2 (NOP2/Sun RNA methyltransferase 2)
- NSUN3 (NOP2/Sun RNA methyltransferase 3)
- NSUN4 (NOP2/Sun RNA methyltransferase 4)
- NSUN6 (NOP2/Sun RNA methyltransferase 6)
- RBM15 (RNA binding motif protein 15)
- RBM15B (RNA binding motif protein 15B)
- SNRPB (small nuclear ribonucleoprotein polypeptides B and B1)
- SNRPD2 (small nuclear ribonucleoprotein D2 polypeptide)
- SNRPD3 (small nuclear ribonucleoprotein D3 polypeptide)
- SNRPE (small nuclear ribonucleoprotein polypeptide E)
- SNRPF (small nuclear ribonucleoprotein polypeptide F)
- SNRPG (small nuclear ribonucleoprotein polypeptide G)
- TARBP1 (tRNA guanosine 2 -O-methyltransferase TARBP1)
- TFB1M (transcription factor B1, mitochondrial)
- TFB2M (transcription factor B2, mitochondrial)
- THADA (THADA armadillo repeat containing)
- THUMPD2 (THUMP domain 2 tRNA and snRNA guanosine methyltransferase)
- THUMPD3 (THUMP domain 3 tRNA guanosine methyltransferase)
- TRDMT1 (tRNA aspartic acid methyltransferase 1)
- TRMO (tRNA methyltransferase O)
- TRMT10A (tRNA methyltransferase 10A)
- TRMT112 (tRNA methyltransferase activator subunit 11-2)
- TRMT13 (tRNA methyltransferase 13)
- TRMT44 (tRNA methyltransferase 44 homolog)
- TRMT61A (tRNA methyltransferase 61A)
- TRMT61B (tRNA methyltransferase 61B)
- TRMT9B (tRNA methyltransferase 9B (putative))
- TYW2 (tRNA wybutosine-synthesizing protein 2)
- TYW3 (tRNA-yW synthesizing protein 3 homolog)
- WDR6 (WD repeat domain 6)
- ZCCHC4 (zinc finger CCHC-type containing 4)

Set: RNA methylation
Posttranscriptional addition of a methyl group to either a nucleotide or 2'-O ribose in a polyribonucleotide. Usually uses S-adenosylmethionine as a cofactor. (Gene Ontology, GO_0001510)
Link: http://amigo.geneontology.org/amigo/term/GO:0001510
